Organism: Mus musculus
Source: MSigDB 2026.2.Mm, GO biological process

Members (54):
- Trem2 (triggering receptor expressed on myeloid cells 2)
- Crhr2 (corticotropin releasing hormone receptor 2)
- Adam17 (a disintegrin and metallopeptidase domain 17)
- Necab2 (N-terminal EF-hand calcium binding protein 2)
- Slc39a14 (solute carrier family 39 (zinc transporter), member 14)
- Cntn2 (contactin 2)
- Rgs2 (regulator of G-protein signaling 2)
- Prkca (protein kinase C, alpha)
- Chga (chromogranin A)
- Ece1 (endothelin converting enzyme 1)
- Gas2l2 (growth arrest-specific 2 like 2)
- Nrxn1 (neurexin I)
- Ppp3ca (protein phosphatase 3, catalytic subunit, alpha isoform)
- Drd2 (dopamine receptor D2)
- Acp3 (acid phosphatase 3)
- C3 (complement component 3)
- Pde5a (phosphodiesterase 5A, cGMP-specific)
- Gper1 (G protein-coupled estrogen receptor 1)
- Mrap (melanocortin 2 receptor accessory protein)
- Fgf8 (fibroblast growth factor 8)
- Pde6g (phosphodiesterase 6G, cGMP-specific, rod, gamma)
- Tmod2 (tropomodulin 2)
- Itgb3 (integrin beta 3)
- Pomc (pro-opiomelanocortin-alpha)
- Edn1 (endothelin 1)
- Pkd2 (polycystin 2, transient receptor potential cation channel)
- Gpr27 (G protein-coupled receptor 27)
- Mrap2 (melanocortin 2 receptor accessory protein 2)
- Arrb2 (arrestin, beta 2)
- Ptgdr2 (prostaglandin D2 receptor 2)
- Prkd1 (protein kinase D1)
- Gsk3a (glycogen synthase kinase 3 alpha)
- App (amyloid beta precursor protein)
- Adora1 (adenosine A1 receptor)
- Vps35 (VPS35 retromer complex component)
- Phb1 (prohibitin 1)
- Klk5 (kallikrein related-peptidase 5)
- Nos1 (nitric oxide synthase 1, neuronal)
- F2 (coagulation factor II)
- Ccl5 (C-C motif chemokine ligand 5)
- Adrb1 (adrenergic receptor, beta 1)
- Agt (angiotensinogen)
- Klk6 (kallikrein related-peptidase 6)
- Insl5 (insulin-like 5)
- Pde6h (phosphodiesterase 6H, cGMP-specific, cone, gamma)
- Lrrk2 (leucine-rich repeat kinase 2)
- Hif1a (hypoxia inducible factor 1, alpha subunit)
- Myh9 (myosin, heavy polypeptide 9, non-muscle)
- Drd3 (dopamine receptor D3)
- Rln3 (relaxin 3)
- Grp (gastrin releasing peptide)
- Prmt5 (protein arginine N-methyltransferase 5)
- Cav2 (caveolin 2)
- Klk14 (kallikrein related-peptidase 14)

Set: GOBP_POSITIVE_REGULATION_OF_G_PROTEIN_COUPLED_RECEPTOR_SIGNALING_PATHWAY
positive regulation of G protein-coupled receptor signaling pathway
Exact source: GO:0045745
